# pharyngeal arch 7 skeleton

Organism: Danio rerio
Source: Alliance of Genome Resources curated wild-type expression
Aspect: zebrafish anatomy

Anatomical cluster made up of skeletal and cartilaginous elements of the seventh pharyngeal arch, also called fifth  gill or branchial arch.

Genes expressed here (3):
- dlx2a (distal-less homeobox 2a): (Pharyngula:Prim-25, RNA in situ) PMID:15932752
- gcm2 (GCM transcription factor 2): (Hatching:Long-pec, RNA in situ) PMID:15327784; (Hatching:Pec-fin, RNA in situ) PMID:15327784; 1 more
- hand2 (heart and neural crest derivatives expressed 2): (Pharyngula:Prim-25, RNA in situ) PMID:16344459

Further genes annotated to more specific terms (49):
- fgf3 (fibroblast growth factor 3)
- dlx4a (distal-less homeobox 4a)
- dlx2b (distal-less homeobox 2b)
- runx2b (RUNX family transcription factor 2b)
- lhx6a (LIM homeobox 6a)
- col27a1a (collagen, type XXVII, alpha 1a)
- scpp1 (secretory calcium-binding phosphoprotein 1)
- bglap (bone gamma-carboxyglutamate protein)
- col1a2 (collagen, type I, alpha 2)
- ercc2 (ERCC excision repair 2, TFIIH core complex helicase subunit)
- smoc2 (SPARC related modular calcium binding 2)
- eve1 (even-skipped-like1)
- itgav (integrin subunit alpha V)
- sox9a (SRY-box transcription factor 9a)
- adarb1a (adenosine deaminase RNA specific B1a)
- acvr1l (activin A receptor, type 1 like)
- pthlha (parathyroid hormone-like hormone a)
- acp5a (acid phosphatase 5, tartrate resistant a)
- gja1b (gap junction protein alpha 1b)
- cyp26b1 (cytochrome P450 family 26 subfamily B member 1)
- mgp (matrix Gla protein)
- fgf4 (fibroblast growth factor 4)
- eif3ea (eukaryotic translation initiation factor 3, subunit E, a)
- atp2b1a (ATPase plasma membrane Ca2+ transporting 1a)
- dlx5a (distal-less homeobox 5a)
- bmp4 (bone morphogenetic protein 4)
- dlx3b (distal-less homeobox 3b)
- rspo3 (R-spondin 3)
- itgb3b (integrin subunit beta 3b)
- vps4b (vacuolar protein sorting 4 homolog B)
- dkk1b (dickkopf WNT signaling pathway inhibitor 1b)
- dpt (dermatopontin)
- sparc (secreted protein, acidic, cysteine-rich (osteonectin))
- prdm1a (PR domain containing 1a, with ZNF domain)
- dlx4b (distal-less homeobox 4b)
- enam (enamelin)
- rspo2 (R-spondin 2)
- col1a1a (collagen, type I, alpha 1a)
- ssuh2rs1 (ssu-2 homolog, related sequence 1)
- scpp5 (secretory calcium-binding phosphoprotein 5)
- pitx2 (paired-like homeodomain 2)
- lhx8a (LIM homeobox 8a)
- ca6 (carbonic anhydrase 6)
- bmp2a (bone morphogenetic protein 2a)
- spp1 (secreted phosphoprotein 1)
- col10a1b (collagen, type X, alpha 1b)
- sp7 (Sp7 transcription factor)
- bmp2b (bone morphogenetic protein 2b)
- col10a1a (collagen, type X, alpha 1a)

Identifier: ZFA:0001229
Synonyms: branchial arch 5 skeleton; gill arch 5 skeleton; visceral arch 7 skeleton
Parent terms: is a anatomical entity; is a anatomical cluster; part of pharyngeal arch 3-7 skeleton; part of pharyngeal arch 7
Child terms with annotated genes: ceratobranchial 5 bone (47); epibranchial 5 (2); ceratobranchial 5 cartilage (5)
